# nuclear mRNA surveillance of meiosis-specific transcripts

Organism: Candida parapsilosis CDC317
Source: Gene Ontology annotations
Aspect: biological process
Evidence codes: IEA electronic annotation

The chemical reactions and pathways resulting in the selective degradation of meiosis-specific transcripts during vegetative growth, by a mechanism that requires determinant of selective removal (DSR) sequences in the targeted mRNAs and involves a YTH family protein.

Genes annotated directly: acts upstream of or within, IEA (4):
- CPAR2_406030 (uncharacterized protein)
- CPAR2_700760 (exosome catalytic subunit)
- PAP1 (polynucleotide adenylyltransferase)
- RRP6 (exosome nuclease subunit)

Identifier: GO:0033621
Synonyms: degradation of meiosis-specific transcripts; mRNA breakdown, meiosis-specific transcripts; mRNA catabolism, meiosis-specific transcripts; mRNA degradation, meiosis-specific transcripts; nuclear mRNA catabolic process, meiosis-specific transcripts; nuclear-transcribed mRNA catabolic process, meiosis-specific transcripts
Parent terms: is a nuclear mRNA surveillance
